# presynaptic active zone membrane

Organism: Homo sapiens
Source: SynGO

Annotated genes (4):
- NAPA (NSF attachment protein alpha): PMID 11718992 (intacttissue, cellfree, em, antibody, none)
- APBA1 (amyloid beta precursor protein binding family A member 1): PMID 10971649 (intacttissue, em, antibody)
- VDAC1 (voltage dependent anion channel 1): PMID 19187093 (intacttissue, wb, msms, antibody)
- NAPB (NSF attachment protein beta): PMID 11718992 (intacttissue, em, generic, antibody, none)

GO term: GO:0048787
